benzene-containing compound metabolic process
Homo sapiens, Harmonizome dataset GO Biological Process Annotations 2015

The chemical reactions and pathways involving benzene, C6H6, a volatile, very inflammable liquid, contained in the naphtha produced by the destructive distillation of coal, from which it is separated by fractional distillation, or any of its derivatives. (Gene Ontology, GO_0042537)

Link: http://amigo.geneontology.org/amigo/term/GO:0042537
Set type: biological process

Genes (26):
- AADAT (aminoadipate aminotransferase)
- ACSM1 (acyl-CoA synthetase medium chain family member 1)
- AFMID (arylformamidase)
- CMPK1 (cytidine/uridine monophosphate kinase 1)
- CYP11A1 (cytochrome P450 family 11 subfamily A member 1)
- CYP17A1 (cytochrome P450 family 17 subfamily A member 1)
- CYP4B1 (cytochrome P450 family 4 subfamily B member 1)
- GOT2 (glutamic-oxaloacetic transaminase 2)
- GSTM1 (glutathione S-transferase mu 1)
- GSTM2 (glutathione S-transferase mu 2)
- GSTM3 (glutathione S-transferase mu 3)
- GSTM4 (glutathione S-transferase mu 4)
- HAAO (3-hydroxyanthranilate 3,4-dioxygenase)
- HAO2 (hydroxyacid oxidase 2)
- IDO1 (indoleamine 2,3-dioxygenase 1)
- IDO2 (indoleamine 2,3-dioxygenase 2)
- KMO (kynurenine 3-monooxygenase)
- KYAT1 (kynurenine aminotransferase 1)
- KYAT3 (kynurenine aminotransferase 3)
- KYNU (kynureninase)
- PON3 (paraoxonase 3)
- SRD5A2 (steroid 5 alpha-reductase 2)
- STAR (steroidogenic acute regulatory protein)
- TDO2 (tryptophan 2,3-dioxygenase)
- TH (tyrosine hydroxylase)
- UGT1A1 (UDP glucuronosyltransferase family 1 member A1)
